# dorsolateral SC part of the periaqueductal gray

Organism: Mus musculus
Source: Enrichr library Allen Brain Atlas
Set type: genes expressed above or below the brain average in a brain structure
Resource: http://www.brain-map.org/

Up-regulated or higher (301):
Adra2b, Aldh1a3, Aldh1l1, Aldoc, Alg10, Alpi, Angpt4, Ap1s2, Arid1b, Arrb2, Asl, Axin1, Axin2, Batf, Bend6, Bex3, Bnc2, Brd1, C10ORF82, C11ORF86, C12ORF73, C14ORF166, C19ORF40, C19ORF66, C1ORF177,
C4ORF46, C8ORF76, Ca14, Cachd1, Calcrl, Cartpt, Cbfb, Cbln2, Ccdc17, Ccdc97, Ccl28, Cd83, Cdc37l1, Cdc7, Cdca5, Cdh24, Cdk15, Cdkl1, Cep192, Cer1, Chrna4, Cldn7, Clgn, Clrn3, Col11a1,
Col15a1, Col16a1, Copg2, Corin, Cpeb2, Crebl2, Crlf2, Crygc, Cstf2, Ctps1, Cubn, Cul4b, Cxcl2, Cxcl5, Cygb, Cysltr2, Cyth4, Dand5, Ddr2, Ddx28, Cr2, Dgcr2, Disp1, Disp2, Dmbx1,
Dnajb7, Dnajc27, Doc2a, Dpp4, Dync2li1, Dzip3, Ece2, Efhc1, Eif4ebp2, Eml2, Endod1, Epha10, Epha2, Epha8, Ephb1, Ergic2, Esrp2, Exd1, FAM127C, Fam89a, Fbxo3, Flt3l, Fn3k, Fyttd1, Galntl5,
Gbp5, Gkn2, Glra3, Gpc5, Gpr183, Gpr87, Gpt2, Gtpbp4, Gtpbp8, Gxylt1, Haghl, Hjurp, Hmga1, Hoxd9, Hs6st2, Hsf4, Iapp, Icmt, Ifna4, Igsf5, Il33, Il36g, Il7r, Inca1, Inpp5e,
Itgal, Jak1, Kat8, Kcnh8, Khdrbs2, Klhl1, Krt81, Lef1, Leprotl1, Lgi3, Lin28b, Lingo4, Llgl1, Lrrtm2, Ltbp3, Ly6g6d, Lypd4, Lypd6b, Lyrm4, Mab21l1, Mageb5, Map4k2, Marchf11, Mastl, Med12l,
Hgf, Metrn, Mpl, Mthfs, Mtrr, Mtus2, Naglu, Nap1l2, Naxe, Nbas, Ndc80, Nek3, Neurod4, Nol7, Nova1, Npas1, Npnt, Nprl3, Nr2e1, Nr2f2, Nrk, Nudt6, Opalin, Or10q1, Otof,
Otos, Otx2, Pank2, Pank4, Pawr, Pcca, Pcdh18, Pcdhb16, Pcdhga2, Pdcl2, Pdk3, Pelo, Phb1, Pigh, Pigl, Pip5kl1, Pkib, Pla2g12a, Pla2g4c, Plb1, Plcb4, Plcxd2, Plscr5, Plxna1, Pnkd,
Pnpla6, Polr2d, Polr2m, Pou4f1, Ppil4, Ppp1r27, Ppp2r3a, Ppp3r2, Prdx4, Prss41, Ptger2, Pth, Rai14, Rasgrf2, Rcan2, Rfx7, Rgs17, Rnase11, Rnase12, Rnd1, Rnd2, Rps8, Rtkn2, Rwdd2a, Rxfp3,
Sack1d, Sass6, Scamp3, Sdf4, Sema3f, Sema4d, Sema6a, Senp8, Setx, Sfrp4, Sit1, Slc12a5, Slc17a6, Slc1a6, Slc25a41, Slc26a5, Slc5a12, Slc6a11, Slc8a3, Slc9a6, Sncg, Sntn, Spag5, Specc1, Spink1,
Sptlc3, Srl, Srpk3, Stx16, Stx18, Stxbp1, Tab1, Tac1, Taf15, TAS2R4, Tcf7l2, Tcfl5, Tfap2d, Tfcp2l1, Tiparp, Tlcd2, Tm7sf3, Tmbim4, Tmem154, Tmem163, Tmem177, Tmem39a, Traf4, Trim21, Trim66,
Tssk2, Ttn, Tubal3, Txndc12, Ube2e1, Ube2q2, Ubfd1, Ubl4b, Ubqln2, Unc5b, Uts2r, Vamp1, Vamp4, Vhl, VN1R4, Vwa5b2, Wbp2nl, Wdr73, Wrn, Zcchc17, Zfp551, Zic4, ZNF23, ZNF358, ZNF398,
Zscan5b

Down-regulated or lower (300):
Maml3 UGT2B10 Nuak1 Nipsnap3a Abhd2 Fahd1 Nxnl2 Gck Gja8 Nubpl Adamts7 Ndst1 UGT1A3 Tmem247 Abhd5 Bcl7c Rbp4 Rbm39 Dmbt1 Prr11 Coq8b Prrc1 Oas2 Hsf2 Gpc6
Vwa5b1 Mrps12 Fam76b Ppfia2 Adm Rpa3 Tnfaip8l1 Pgm2 C1qtnf7 Emcn Angpt2 Acadm Nat8 Ccnd2 Fbxo8 Cav2 C2ORF88 Hsd11b2 Stard13 Krt32 Krcc1 Cdc6 Tnfrsf11b Dtna Proc
Kcnmb4 Gstm5 Scnn1a Plac1 Hsd17b6 Mstn Rin2 Rfc4 Atp6v0a4 Rbbp8 Mob1b Pcmtd1 Tnfsf8 Dcaf10 Nsmce1 Ikzf3 Aspm Rnpepl1 Fam171a2 Slc41a3 Magt1 Tor1a Prdm9 Clca1 Atp2c2
Ech1 Col5a2 Tnnt2 Stk3 Pcgf6 Serpinc1 Chlsn Pdzk1ip1 Scml4 Hrh1 Il5ra Trib1 Alpk1 Npy2r Sult1c2 Bcl2a1a Gdf9 Nras Dnase2a Arf6 Cryba4 Sec31b Twf2 Armc7 Dhx40
Gcnt2 Carm1 Matn1 Mcee Cntd1 Rbp3 Adh7 FLJ22184 Matn3 Nr2c2ap Cd207 Bhmt Dcxr Mboat1 Anxa7 Dpep1 Lbr Heatr6 Sec16b Tgfbr1 Tnfrsf19 Dera Hyal4 Fancb Lmbrd1
Eno4 Ifit1bl2 Tmem185b Dio3 Zmat5 Spsb2 Myoz1 Bik Bpifb1 Rims4 Fbp2 Zfp608 Nab1 Bcr Cimap1c Tbc1d8b Gabra6 Jam2 Slit3 Zbbx Il12rb2 Kmo Dnaja4 Met Ufsp1
Sdc4 Fabp6 Nuf2 Ube2t Zfp672 Efl1 Fhad1 Slc25a31 Eif2ak1 Chrng Camp Capn13 Tspan31 Socs6 Acsl4 Ggt1 Islr Txndc2 Rbm4b Spaca1 Trpc6 Mrpl14 Cuzd1 Arhgap22 Fbxl6
Rpap2 Rftn2 C14ORF180 Stk4 Arhgef5 ZNF623 Nek5 Nmu Mylpf Avpr2 Hbp1 ZNF362 Gp9 Coq4 Baz1a Polr3e Il18 Fgfbp3 Egfl6 Rab3b Gabra2 Cd28 Coch C8ORF74 Cflar
Mpped2 Ctxn2 Col22a1 Slc68a1 Fbn1 Ces4a Fgl1 Serpina10 Fabp5 Hsd3b7 Zbtb22 Nfu1 Lvrn Fgd2 Tmem88 Rnf167 Sdcbp2 Cd96 Pcdhga3 Ucp2 Abra Lclat1 Ddah2 Larp1 Fap
Pnpla1 Duoxa1 Fndc3b Shbg Tmt1b Herc6 Camk1g Stc1 Rbp1 Antxr2 Tada2a Prss23 Sel1l3 Gsta3 Gpn2 Tmem114 Stard8 Ppat SI Zfp354a Rps6kl1 Crispld1 Proz Adi1 Fktn
Vcl Krt24 Lyzl1 Lancl2 Myo5b Yap1 Cisd3 Crtc2 B3galnt1 Ovca2 Nmt2 Fuz Kras Gtf2a1 Amacr Pts Klhdc8b Ntsr1 Rcc1l Vrk2 Zbtb39 Pwp1 Smyd4 Cdc14b Actn4
Slc45a2 Or51f2 Cxcl10 Gcat Morn3 Esr2 Zfp800 Retreg1 Cinp Rad51ap1 Otop3 Nucb2 Slc6a19 Oma1 Rspo2 Tmem101 Lrrc58 Apof Pafah2 Fbxo6 Accs Aplf Rnf115 Tmem9b Uqcrq
